Organism: Sus scrofa
Source: Gene Ontology annotations
Aspect: molecular function
Evidence codes: IBA biological aspect of ancestor; IEA electronic annotation

Genes annotated directly (1):
- DHCR7: enables, IEA; IBA

GO term: 7-dehydrocholesterol reductase activity
Catalysis of the reaction: cholesterol + NADP+ = 7-dehydrocholesterol + H+ + NADPH.
Identifier: GO:0047598
Parent terms: is a oxidoreductase activity, acting on the CH-CH group of donors, NAD or NADP as acceptor
